M2 macrophage, Bone marrow, Multiple Myeloma
Homo sapiens, CellMarker 2.0

Cell Ontology: CL:0000890
Papers: Tumour-associated macrophage-mediated survival of myeloma cells through STAT3 activation. The Journal of pathology 2016 (PMID 27976373)
Tissue: Bone marrow
Condition: Multiple Myeloma

Marker genes (2):
- MRC1 (mannose receptor C-type 1): reported as CD206; experiment (PMID 27976373)
- CD163 (CD163 molecule): experiment (PMID 27976373)
